Gene list: ASS1
Species: Homo sapiens
Database: Harmonizome dataset Pathway Commons Protein-Protein Interactions
Description: argininosuccinate synthase 1. The protein encoded by this gene catalyzes the penultimate step of the arginine biosynthetic pathway. There are approximately 10 to 14 copies of this gene including the pseudogenes scattered across the human genome, among which the one located on chromosome 9 appears to be the only functional gene for argininosuccinate synthetase. Mutations in the chromosome 9 copy of this gene cause citrullinemia. Two transcript variants encoding the same protein have been found for this gene. [provided by RefSeq, Aug 2012] (NCBI Entrez Gene Database, 445)
Link: http://www.ncbi.nlm.nih.gov/gene/445
Set type: interacting protein
Association: protein-protein associations from low-throughput or high-throughput protein-protein interaction data
Measurement: association by data aggregation

Genes (377):
COPG1, ZNF281, MUC2, ERCC3, TAGLN2, CAPN1, POLE, ETFA, EEF2, ACTL6A, RAPGEFL1, TKT, SUMO2, HACL2, TMPO, NDUFS2, HSPH1, HELLS, SERPINF1, CHTF18, PSMB3, UBA1, HADHB, LATS1, PPT1,
CDK1, PSMC6, MAP2K6, VAMP8, HNRNPAB, TRIM28, PKM, ANXA2, PLK1, C11orf68, AGR2, TUBGCP2, PTPN14, IDH3G, PSMD4, NME1, CCT3, RBMX, PSMA4, IGF2BP2, LONP1, GOT2, GCDH, RPS16, TMSB4X,
TRIM23, PELO, UBE3C, POLR2B, PSMA5, ELN, RAB35, PCBP1, NDUFA5, CUTA, TNFAIP8, IPO4, TRRAP, HNRNPK, MAX, FLNB, P4HA1, IGF2BP1, CLIC1, ELP1, RPS2, KPNB1, GTF3C3, DDX3X, APP,
PFN1, PA2G4, PSMA7, IRAK1, TAGLN, NANS, IDH3A, CTSA, AKAP8L, RAF1, HSPB1, GSS, MAPKAP1, H2BC13, DDX39A, WDR77, SARS1, PLPP2, MYO5C, ZNF121, MYO9B, FANCD2, EIF4A1, PSMA3, DDX5,
PTP4A2, MRPS34, FBXW7, CEPT1, STRAP, RNGTT, NUCLEOLIN, CAB39L, GPI, ANXA6, EP400, XPOT, LRPPRC, SMC4, FBXW8, NUP133, XPO5, SUCLG1, NT5C3B, RNH1, NUP153, UBR2, SLC25A12, TOP1, XRCC5,
XPO1, DES, MARS1, NDUFS3, PDIA4, BCR, SPTLC1, VPS51, NDUFA8, PSMC3, CCT4, SLC25A23, TXN2, CSE1L, MLH1, DIMT1, SLIT2, COPA, ATP5F1C, PSMC1, OAT, GBP2, HNRNPU, TCP1, DDX52,
MRPS22, FLNC, HNRNPA1, PABPC1, CAPN5, LGALS4, POLD1, ARL1, CAPRIN1, PSMC4, JAK2, DHX15, ALDOA, GTF3C1, ABCC3, MOGS, CALR, P4HB, CKB, RFC3, AIFM1, NEK9, PHB1, SMARCC1, PTGES2,
ACTG1, AASS, GANAB, SQOR, IDH3B, FCGBP, EIF2A, ALDH1B1, PSMB5, NOP56, EIF4ENIF1, MYO9A, PEPD, DDX1, ASCC2, ANXA5, MMS19, ARF3, DNAJA2, RACK1, IQGAP3, DDX20, SLC25A13, U2SURP, MYBBP1A,
YWHAE, PDIA6, KPNA4, ATG3, MYC, NHLRC2, USP4, ARHGEF2, TERF1, XRCC6, EIF4E, RPN2, ACOT8, EIF3I, HSPD1, EEF1G, GIT2, RUVBL1, PSMB4, ACER3, IRS4, STAP2, RPS5, SQSTM1, YWHAB,
XRN1, PSMB1, RANBP2, HNRNPA0, SRSF6, GTF3C2, PGK1, RPP30, TPRG1L, HASPIN, CANX, PPP1CA, IQGAP2, NONO, PHGDH, GCN1, COPG2, HDAC2, DPP3, YWHAZ, ELP6, RAN, NDUFS8, NMRAL1, AKAP8,
MSH6, PSMD2, DLD, RFC5, GABARAP, ALDH18A1, CNDP2, CCT8, ATP1A1, SMARCA5, IPO13, SNRNP200, CCT2, GSTP1, PPIB, EIF4A3, SPTAN1, TRAP1, TUBA4A, CHD4, ASB9, DDX39B, ARF4, TOP2A, SHOC2,
DDX47, DYNC1H1, CKAP4, CDR2, HUWE1, FBL, NDUFS1, C1QBP, PSME4, ATP5MF, FBXO6, NDFIP2, ARAF, SELENBP1, PARVA, PSMA2, KPNA2, CCT6A, HDAC1, ASB18, SRSF1, IGKC, MT2A, PPIA, NCF4,
TERF2, RFC2, RCN1, PSMA1, DNAJB6, LMNA, RRBP1, POLR2A, ACO2, SLC25A11, ARF1, PTGDS, RPN1, EFTUD2, ZER1, SKP1, SSR4, ACTG2, HNRNPR, DNAJA3, MSH3, EIF3E, APRT, GTF3C4, NDRG1,
SEC61A1, MVD, RAD23B, CCN1, TTC27, PRKDC, TRMT1L, PPP6C, PARP12, MYL6, TFRC, ABHD16A, FBXO32, CTSB, SERBP1, PSMC2, AKTIP, DNAJC11, DPM1, UBC, PTPN1, PMS2, SLC25A1, PSMD3, HNRNPF,
IPO9, RUVBL2, EXOC3, GTF2I, MSH2, HSD17B3, IPO7, CCT5, HIGD1A, PDIA3, MCM7, ABCB7, NACA4P, RPL23, AHNAK, YWHAQ, SPR, TUBG1, HSPA9, PTPRH, NAMPT, IL20RA, ATP2A2, SMC2, FASN,
PRPF6, PLOD3
